Factor: CEBPZ (CCAAT enhancer binding protein zeta)
Species: Homo sapiens
Database: GTRD 20.06
Method: at least one ChIP-seq meta-cluster of the factor in the promoter, -1000 to +100 bp from the transcription start site

Bound genes (1659):
AAMP AARS1 ABCA11P ABCA7 ABCB8 ABHD17B ABHD2 ABHD8 ABR ABT1 AC004771.4 AC005342.1 AC005759.1 AC008115.4 AC008686.1 AC011445.2 AC011498.1 AC013394.1 AC013565.3 AC020922.4 AC022098.4 AC023509.3 AC024575.1 AC069185.1 AC074032.1
AC074050.2 AC084125.1 AC091212.1 AC092336.1 AC103724.3 AC114956.1 AC120024.1 AC231533.1 AC245014.3 ACAP2 ACO2 ACOT8 ACOX3 ACTG1 ACTL6A ACTMAP ACTR2 ACYP1 AD000671.3 ADAP2 ADAT2 ADGRL1-AS1 ADRM1 ADSL AGFG2
AGPAT1 AIDA AIMP2 AIRIM AK2 AKAP17A AKAP8 AKAP8L AKR1D1 AKT1S1 AKTIP AL008635.1 AL031665.2 AL034428.1 AL118558.3 AL121845.4 AL138762.1 AL158152.2 AL161756.1 AL355001.2 AL499627.1 AL513320.1 AL596094.1 ALDH6A1 ALG1
ALG11 ALKBH3 ALKBH5 ALKBH6 ALKBH7 AMBRA1 ANAPC15 ANAPC2 ANAPC5 ANKHD1 ANKHD1-DT ANKHD1-EIF4EBP3 ANKRD11 ANKRD16 ANKRD23 ANKRD27 ANKRD39 ANKRD54 ANKZF1 ANP32E AP001160.3 AP2A1 AP3D1 AP3M2 AP4B1
APLP2 APMAP APTR AQR ARFGAP1 ARHGAP19 ARHGAP19-SLIT1 ARHGEF19 ARID1A ARL16 ARL17B ARL6IP6 ARMC6 ARMH1 ARRDC4 ARSK ARVCF ASAP3 ASB16-AS1 ASF1B ATF6B ATF7 ATF7-NPFF ATG14 ATG16L1
ATG4B ATG9A ATP5F1B ATP5IF1 ATP5MC1 ATP5MC2 ATP5ME ATP5MK ATP5PD ATP5PF ATP6AP1 ATP6AP1-DT ATP6AP2 ATP6V0A2 ATP7B ATP8B3 ATPAF2 ATR AURKA B4GALT7 BABAM1 BAIAP3 BANF1 BAZ1B BAZ2A
BBS10 BBS12 BCAS3 BCL2L1 BLM BLOC1S3 BMAL1 BMS1 BPGM BRCA1 BRD3OS BRF2 BRI3 BRIP1 BROX BRPF3 BTD BUB3 BUD31 BX284668.6 C10orf88 C11orf68 C12orf57 C12orf60 C12orf76
C14orf93 C19orf53 C19orf81 C22orf39 C2CD5 C5orf22 C5orf34 C8G C8orf33 C9orf85 CA13 CAGE1 CALU CAMTA1 CANX CARF CARS2 CAT CBLB CBX5 CCAR2 CCDC12 CCDC137 CCDC146 CCDC15
CCDC159 CCDC51 CCDC59 CCDC61 CCHCR1 CCNA2 CCNC CCNF CCNG1 CCNK CCNL2 CCT6B CCT6P1 CCT7 CCT8 CD101-AS1 CDC23 CDC25A CDC25C CDCA2 CDCA3 CDCA8 CDIPT CDIPTOSP CDK11B
CDK2AP2 CDK5RAP1 CDK5RAP3 CDKAL1 CDKN3 CDR2 CDR2-DT CEBPG CENPA CENPK CENPM CENPQ CENPU CENPX CEP131 CEP152 CEP164 CEP44 CEP68 CEP85 CEP89 CETN3 CETN3-AS1 CFAP20 CGGBP1
CHAF1A CHCHD2 CHCHD3 CHCHD7 CHD6 CHD8 CHLSN CIC CIDECP1 CIRBP CIT CIZ1 CKAP2L CKS1B CLASP1 CLDND1 CLIC1 CLUHP3 CNDP1 CNOT1 CNOT3 CNPY3 COA4 COMMD2 COMT
COMTD1 COPE COPG2 COPS3 COPS4 COPS7B COPZ1 COQ8A COQ8B COX14 COX16 COX19 COX8A CPPED1 CPSF4 CRBN CREB3L2 CREB3L3 CREB3L4 CREBRF CROCCP2 CROT CRTC2 CRTC3-AS1 CRYZL1
CS CSE1L-DT CSTF1 CTNS CTPS1 CTSA CWC15 CWC25 CWF19L1 CYB5A CYB5B CYB5R5 CYLD CYTH2 DACT3 DACT3-AS1 DANCR DAPK3 DBP DCAF11 DCAF15 DCAF4 DCAF7 DCBLD2 DCLRE1B
DCP1A DCP1B DCTN3 DCTN4 DCTN5 DCTN6 DCTN6-DT DCTPP1 DCUN1D4 DDA1 DDOST DDX19B DDX24 DDX39A DDX41 DDX49 DDX55 DDX56 DEF8 DENND4A DERL2 DERL3 DGCR8 DHCR7 DHCR7-DT
DHODH DHX38 DIAPH3 DIS3 DLGAP5 DNAAF3 DNAJB4 DNAJB5 DNAJB5-DT DNAJC11 DNAJC14 DNAL4 DNM1 DNM2 DOCK4 DOLPP1 DPH1 DPH2 DPH7 DPP3 DRAP1 DRC10 DRC3 DROSHA DTWD1
DUS2 DYNC2I1 DYNLT2 DZANK1 E2F1 EARS2 ECD ECSIT EDEM3 EEIG1 EFNB2 EHBP1 EIF1 EIF1AD EIF2AK3 EIF2AK3-DT EIF2B1 EIF2B2 EIF2B3 EIF2D EIF3F EIF4A1 EIF4B EIF5 ELAC2
ELMO2 EMC3 EMC9 EMG1 EMG1-1 EML2 ENO1 ENO1-AS1 ENPP3 ENSA ENSG00000120709 ENSG00000130703 ENSG00000133961 ENSG00000144455 ENSG00000166272 ENSG00000171570 ENSG00000176700 ENSG00000180385 ENSG00000181222 ENSG00000186184 ENSG00000186301 ENSG00000196826 ENSG00000197912 ENSG00000204055 ENSG00000206145
ENSG00000213904 ENSG00000214439 ENSG00000215146 ENSG00000223478 ENSG00000223734 ENSG00000223768 ENSG00000224786 ENSG00000227540 ENSG00000228144 ENSG00000228293 ENSG00000228327 ENSG00000228404 ENSG00000229539 ENSG00000229947 ENSG00000230310 ENSG00000231471 ENSG00000232098 ENSG00000234494 ENSG00000235790 ENSG00000236269 ENSG00000237436 ENSG00000240790 ENSG00000244676 ENSG00000244717 ENSG00000245958
ENSG00000246250 ENSG00000246982 ENSG00000248101 ENSG00000250061 ENSG00000250299 ENSG00000251298 ENSG00000251535 ENSG00000253603 ENSG00000253618 ENSG00000254678 ENSG00000254791 ENSG00000255073 ENSG00000255139 ENSG00000255292 ENSG00000255507 ENSG00000255517 ENSG00000255835 ENSG00000256100 ENSG00000256206 ENSG00000256407 ENSG00000256825 ENSG00000256861 ENSG00000257303 ENSG00000258325 ENSG00000258924
ENSG00000259316 ENSG00000259522 ENSG00000259943 ENSG00000260233 ENSG00000260475 ENSG00000260498 ENSG00000260729 ENSG00000260927 ENSG00000261202 ENSG00000261242 ENSG00000261424 ENSG00000261884 ENSG00000261886 ENSG00000262304 ENSG00000262633 ENSG00000262879 ENSG00000264668 ENSG00000264772 ENSG00000264920 ENSG00000267001 ENSG00000267002 ENSG00000267261 ENSG00000267282 ENSG00000267314 ENSG00000267740
ENSG00000268107 ENSG00000268133 ENSG00000268163 ENSG00000268266 ENSG00000268400 ENSG00000268744 ENSG00000268750 ENSG00000268790 ENSG00000268870 ENSG00000268889 ENSG00000269110 ENSG00000269307 ENSG00000269473 ENSG00000269476 ENSG00000269533 ENSG00000271040 ENSG00000272662 ENSG00000272888 ENSG00000273106 ENSG00000277599 ENSG00000277602 ENSG00000278050 ENSG00000278144 ENSG00000279753 ENSG00000279901
ENSG00000280129 ENSG00000281010 ENSG00000283590 ENTPD7 EPM2AIP1 EPOR ERCC2 ERICH1 ERMARD ESF1 ESR2 ETV5 EVI5L EXOC2 EXOSC3 FAAP24 FAHD1 FAM111B FAM117A FAM120AOS FAM149B1 FAM156A FAM161A FAM220A FAM222B
FAM227B FAM32A FAM76A FAN1 FANCD2 FANCI FAR1 FASTKD2 FBH1 FBRS FBXL6 FBXO24 FBXO45 FBXW5 FCGRT FDFT1 FEM1C FER FGD5-AS1 FGD6 FH FHIT FICD FKBP5 FKBPL
FLAD1 FLYWCH2 FNBP4 FO704657.1 FOXK2 FRMD5 FRYL FXN G3BP1 G6PD GABPA GALNT18 GANAB GARNL3 GATAD2A GATAD2B GATB GATC GBA1 GBF1 GDI2 GET3 GGCT GHITM GID4
GINS2 GINS3 GLCCI1 GLO1 GLOD4 GLRX3 GLRX5 GLTC1 GLYATL1-AS1 GMFG GNA12 GNE GNG4 GNPTG GOLGA3 GOLGB1 GOLIM4 GOLPH3L GORASP1 GOSR2 GOT1 GOT1-DT GPATCH3 GPBP1L1 GPHN
GPR108 GPR137 GPR137C GPR180 GRIK4 GRK6 GRN GRPEL1 GSTCD GSTO2 GTF2H3 GTF2H4 GTF2IP12 GTF3C3 GTF3C5 GTPBP1 GTPBP3 GTPBP6 GYS1 H1-2 H2AX H2AZ2 H2AZ2-DT H3-3B HACL1
HAGH HAPSTR1 HASPIN HAVCR2 HBP1 HCCS HCCS-DT HDAC11 HDAC11-AS1 HDAC4 HDAC4-AS1 HDAC6 HDGF HDGFL2 HEATR5A HEATR5A-DT HELQ HERC3 HEXA HEXA-AS1 HEXD HGS HIBADH HINFP HINT2
HIP1 HIPK1 HIPK1-AS1 HIRA HLTF HMGCS1 HMGXB4 HNRNPA1 HNRNPAB HNRNPC HNRNPK HNRNPL HNRNPR HNRNPUL1 HOMEZ HRAS HS3ST3B1 HSD17B12 HSF2 HSPA5 HSPA5-DT HSPB6 HSPD1 HSPE1 HSPE1-MOB4
HTT HTT-AS HYCC1 IBA57 IDH1 IDH3B IDI1 IER5L IFI27L1 IFRD1 IFT27 IFT56 IGHMBP2 IK IKZF4 IL6ST IL6ST-DT INCENP ING1 INIP INO80 INPP5B INTS12 INTS3 INTS4
INTS5 IP6K1 IPO11 IPO4 IRF4 ISG20L2 ISOC2 ITFG2 ITGA5 ITGAE ITGB4 ITK ITSN1 IVD JMJD8 JPT1 JPT2 JUP KANK3 KANSL1 KANSL2 KAT14 KAT6B KAT7 KATNB1
KBTBD4 KCNAB2 KCTD2 KCTD5 KCTD7 KCTD9 KDM3A KDM4B KDM4D KDM6A KDM8 KHDC4 KHDRBS2 KHSRP KIF1B KIF22 KLF5 KLHDC10 KMT5A KMT5C KPNB1 KPNB1-DT LACTB LAMTOR4 LARP4B
LCA5 LCMT1 LCMT1-AS1 LENG1 LENG8 LENG8-AS1 LIAS LIN37 LIN52 LINC01003 LINC01409 LINC01535 LINC01547 LINC01572 LINC01972 LINC02210 LINC02210-CRHR1 LINC02777 LLGL1 LMAN2 LMBR1L LMNTD2 LMTK2 LNX2 LOC100422549
LOC100507250 LOC100652758 LOC100996660 LOC101927572 LOC105274304 LOC105371083 LOC105372430 LOC105377134 LOC121627959 LOC124904795 LOC127814295 LPXN LRCH4 LRP12 LRRC27 LRRC45 LRRC47 LRRC74B LSM11 LSM5 LSP1 LTN1 LZIC LZTFL1 MACO1
MAEA MAF1 MAGI3 MAN2C1 MANBAL MANF MAP3K11 MAP3K12 MAP3K3 MAP3K7 MAP3K9 MAP3K9-DT MAP4 MAPK8IP3 MAPKAPK5 MAPKAPK5-AS1 MAPT MARCHF2 MAST1 MATCAP1 MBD1 MCAT MCEE MCM3 MCM5
MCM6 MCOLN1 MCU MDH1B MEAK7 MECP2 MED16 MED19 MED23 MED29 MED30 MED4 MED7 MED8 MEGF9 Metazoa_SRP METTL13 METTL15 METTL25 MEX3C MGRN1 MIEF2 MIIP MINDY3 MIR1302-3
MIR22HG MIR3181 MIR4449 MIR4479 MIR4482 MIR4727 MIR4999 MIR6089 MIR638 MIS12 MIS18A MLH1 MLLT1 MLST8 MMAB MMUT MON1B MORC2 MOSPD3 MPHOSPH10 MPV17L2 MPZL1 MRM3 MROH1 MRPL16
MRPL18 MRPL20-AS1 MRPL21 MRPL28 MRPL3 MRPL37 MRPL39 MRPL4 MRPL44 MRPL46 MRPS11 MRPS12 MRPS15 MRPS16 MRPS18C MRPS23 MRPS31 MRTFA MSANTD4 MSH5 MSH5-SAPCD1 MSMO1 MTERF4 MTF1 MTF2
MTFR2 MTIF2 MTMR12 MTMR4 MTOR MTR MVD MVK MXD1 MXD4 MYCBP MYG1 MYH10 MYH9 MYH9-DT MYL11 MYL5 MZF1 NAA60 NABP2 NAGPA NAIF1 NARF NARF-AS2 NBR1
NCBP1 NCK1 NCK1-DT NCOA2 NDOR1 NDUFA11 NDUFA2 NDUFAF1 NDUFAF5 NDUFAF8 NDUFS3 NDUFS7 NDUFS8 NEAT1 NECTIN1 NEMP1 NEURL2 NF2 NFATC2IP NFE2L1 NFE2L1-DT NFYB NFYC NGDN NIPAL3
NKAIN4 NKTR NLK NME1 NME1-NME2 NMNAT1 NOB1 NOC3L NOL6 NOM1 NPHP4 NPLOC4 NR1H2 NR2C2 NR3C2 NRL NSMCE1 NSMCE1-DT NUBP2 NUDC NUDT16 NUDT16-DT NUDT2 NUDT21 NUF2
NUFIP2 NUP107 NUP214 NUP98 NXT1 OGFOD1 OGFOD3 OIP5-AS1 ONECUT2 ORC2 ORC3 ORC6 ORMDL2 OS9 OSBP OTUB2 OTUD5 OXLD1 OXSR1 P4HB PAAF1 PABPN1 PACSIN2 PAF1 PAFAH1B2
PAIP2B PALB2 PANK2 PBX4 PCBP2 PCF11 PCGF1 PCLAF PCNX3 PCYOX1L PDAP1 PDCD11 PDE6D PDIA4 PDIA6 PDP2 PDXDC2P-NPIPB14P PDXP PDXP-DT PEF1 PER1 PET100 PET117 PEX1 PEX14
PEX16 PEX3 PGAP2 PGD PGP PHB2 PHF5A PHPT1 PHTF2 PHYH PIBF1 PIGM PIGN PIK3R2 PIKFYVE PIN1 PIN1-DT PJA2 PKNOX1 PLAG1 PLCL1 PLIN3 PLLP PLPBP PMEL
PMS2 PNKD PNKP PNPO POLD2 POLDIP2 POLM POLQ POLR2I POLR3F POLR3K POLRMT POMT1 PPFIBP1 PPIA PPM1B PPM1F PPM1K PPM1K-DT PPP1R12C PPP1R3F PPP2R1A PPP2R5A PPP2R5E PPP3CA
PPP3CA-DT PPP6R3 PPWD1 PRADC1 PRDM4 PRKACA PRMT1 PROSER3 PRPF31 PRPF40A PRPF8 PRR11 PSMA1 PSMA5 PSMB10 PSMB3 PSMB7 PSMC3IP PSMD11 PSMD3 PSME3IP1 PSMF1 PSTK PTBP1 PTCD1
PTK2B PUM3 PURB PWWP2A PXMP4 PXN-AS1 PYCR2 QPCTL R3HDM1 RAB11A RAB11B RAB11B-AS1 RAB39A RAB3A RAB3D RAB40B RAB40C RAB4B RAB5B RAB5C RAB8A RAD18 RAD54L RAF1 RANBP6
RARS2 RASSF7 RBIS RBM14 RBM14-RBM4 RBM15 RBM15-AS1 RBM27 RBM27-POU4F3 RBM28 RBM4 RBM42 RBM48 RBMX RBSN RCL1 RCN2 RECQL5 RELCH RFWD3 RFX1 RFX2 RGMB RGMB-AS1 RGS5
RGS9BP RHCE RHPN1 RHPN1-AS1 RIF1 RIOK1 RMI1 RMI2 RMP24P1 RNF187 RNF34 RNF4 RNF5 RNFT2 RNU2-17P RNU6-1310P RNU6-9 RNU6-92P RNU7-27P RNVU1-14 RNVU1-19 RNVU1-2A RNVU1-4 ROGDI RPE
RPIA RPL13A RPL18A RPL22 RPL23AP79 RPL37 RPL38 RPL9 RPLP0 RPS15 RPS15A RPS20 RPS7 RPTOR RPUSD3 RRAGC RRAGC-DT RRBP1 RRP15 RSBN1L RSPRY1 RSRC1 RTN4 RTN4R RTRAF
RTTN RUMY1 RUMY2 RUVBL1 RUVBL2 RWDD1 S100PBP SAMD4B SAMTOR SAP30BP SAP30L SAP30L-AS1 SARNP SARS2 SAXO6 SCAI SCP2 SCRIB SDF2L1 SDHAF1 SDHD SEC11A SEC13 SEC1P SEC22C
SEL1L SELENOO SEMA4F SERTAD2 SETD3 SETD5 SF3A3 SFPQ SFSWAP SFXN5 SGTA SHARPIN SHC1 SHKBP1 SHPK SIN3A SIVA1 SKA2 SKIC3 SLC15A4 SLC1A5 SLC25A19 SLC25A25 SLC25A28 SLC25A3
SLC25A42 SLC25A44 SLC26A2 SLC27A4 SLC2A8 SLC35F2 SLC39A1 SLC39A3 SLC46A3 SLC4A1AP SLC52A2 SLF2 SLX9 SMAD2 SMARCA2 SMG8 SMIM7 SNAI3-AS1 SNAPC4 SND1 SNHG10 SNHG12 SNHG19 SNORA16A SNORA26
SNORD54 SNORD59A SNORD60 SNRNP25 SNRNP40 SNRPA SNRPA1 SNRPA1-DT SNRPB2 SNRPC SNRPD2 SNX12 SNX16 SNX18 SNX32 SOS1 SP1 SP2 SP3 SPAG7 SPATC1L SPC24 SPC25 SPRING1 SPRYD3
SPSB3 SPTLC2 SRGAP2 SRGAP2C SRP14 SRP14-DT SRP9 SRSF6 SSBP1 SSNA1 SSR1 SSR3 ST3GAL2 STARD7 STAT3 STIP1 STK11 STK40 STOM STOML2 STPG1 STT3A STT3A-AS1 STX16 STX16-NPEPL1
STX18 STX18-AS1 STX5-DT SUN2 SUPT7L SUPV3L1 SWSAP1 SYT5 SZT2 TACO1 TAF1C TAF3 TAF5L TANGO2 TAOK3 TARBP2 TARS2 TBC1D10B TBC1D14 TBC1D19 TBC1D22A TBCB TBL3 TCEA1 TCERG1
TCF19 TCF3 TCP1 TDRKH TDRKH-AS1 TECPR1 TEDC1 TEFM TEPSIN TESK2 TEX2 TFPT THAP4 THUMPD3-AS1 TIAM1 TICRR TIMM22 TIMM29 TIMM44 TIMM8B TIMMDC1 TMA7 TMBIM4 TMBIM6 TMEM134
TMEM160 TMEM167A TMEM167B TMEM179B TMEM184C TMEM191C TMEM198B TMEM203 TMEM205 TMEM218 TMEM242 TMEM38A TMEM41A TMEM53 TMEM60 TMEM69 TMEM9 TMPOP2 TMTC4 TMUB2 TMX2 TMX2-CTNND1 TNFRSF10B TNRC6B TOM1L2
TOMM40 TOP2A TOP2B TOP3B TOR1A TP53BP1 TP53TG1 TPCN1 TPK1 TPRG1L TPRN TRABD-AS1 TRAF2 TRAF7 TRAFD1 TRAIP TRAPPC2B TRAPPC6A TRCR1 TRIAP1 TRIM35 TRIM45 TRIM68 TRIM9 TRIOBP
TRIP10 TRIP4 TRMT1 TRMT10C TRMT44 TRMT61B TRMU TROAP TSLIG3C TSNAX TSNAX-DISC1 TSNAX-DT TSPAN10 TSPAN15 TSPAN31 TSR1 TSR2 TSR3 TSTD2 TTBK2 TTC21A TTC9C TTF2 TTLL5 TUBB4B
TXNDC16 TXNL4B TYK2 TYW1 TYW1B U2SURP U2SURP-AS1 UBALD2 UBE2C UBFD1 UBP1 UBXN6 UFD1-AS1 UGP2 UMPS UNG URB2 USF3 USP5 UVRAG VAMP4 VARS2 VBP1 VCP VEZT
VIRMA VIRMA-DT VMA12 VMAC VPS13D VPS28 VPS33A VPS35 VPS4B VPS50 VPS51 VPS72 VRK1 VTI1A VWA7 WASHC3 WBP1 WBP11 WDCP WDR12 WDR24 WDR37 WDR45 WDR53 WDR6
WDR81 WEE2-AS1 WFS1 WHAMM WIPI1 WIZ XAB2 XPO1 XRCC3 XRCC4 YARS1 YBX1 YIF1A YIPF2 YJU2 YJU2B YWHAQ ZBTB18 ZBTB20 ZBTB3 ZBTB4 ZBTB5 ZC2HC1C ZC3H6 ZC3HC1
ZCCHC17 ZCCHC4 ZDHHC12 ZDHHC6 ZDHHC9 ZFHX3-AS1 ZFP41 ZFP91 ZFTRAF1 ZFYVE21 ZIK1 ZMAT2 ZMPSTE24 ZMYM2 ZMYM5 ZNF10 ZNF100 ZNF101 ZNF132 ZNF138 ZNF141 ZNF143 ZNF143-AS1 ZNF165 ZNF17
ZNF174 ZNF200 ZNF211 ZNF213 ZNF213-AS1 ZNF250 ZNF273 ZNF277 ZNF324B ZNF354A ZNF367 ZNF407 ZNF407-AS1 ZNF416 ZNF417 ZNF418 ZNF419 ZNF430 ZNF431 ZNF44 ZNF443 ZNF460 ZNF460-AS1 ZNF493 ZNF519
ZNF543 ZNF547 ZNF548 ZNF550 ZNF552 ZNF555 ZNF556 ZNF563 ZNF564 ZNF57 ZNF574 ZNF581 ZNF584 ZNF587B ZNF595 ZNF597 ZNF599 ZNF626 ZNF652 ZNF652-AS1 ZNF654 ZNF669 ZNF672 ZNF687 ZNF687-AS1
ZNF691 ZNF691-DT ZNF695 ZNF718 ZNF721 ZNF724 ZNF726 ZNF736 ZNF77 ZNF772 ZNF773 ZNF774 ZNF775 ZNF776 ZNF799 ZNF805 ZNF823 ZNF830 ZNF837 ZNF85 ZNF875 ZNF891 ZNF91 ZNHIT3 ZNRD2
ZRANB3 ZSCAN20 ZSCAN31 ZSCAN32 ZSCAN5A ZSCAN5A-AS1 ZSWIM1 ZSWIM3 ZSWIM4
